Factor: PRDM10 (PR/SET domain 10) (part 2 of 4)
Species: Homo sapiens
Database: GTRD 20.06
Method: at least one ChIP-seq meta-cluster of the factor in the promoter, -1000 to +100 bp from the transcription start site

Bound genes, continued:
ELP1, ELP3, ELP5, ELSPBP1, EMC1, EMC1-AS1, EMC3, EMC4, EMC8, EME1, EMILIN2, EML2, EML6, EMP3, EMSY, EMX1, EMX2, EMX2OS, EN1, ENC1, ENDOU, ENDOV, ENG, ENGASE, ENKD1,
ENKUR, ENO1, ENO1-AS1, ENO3, ENOX2, ENPP2, ENPP3, ENPP4, ENSG00000004866, ENSG00000063587, ENSG00000064489, ENSG00000111671, ENSG00000115239, ENSG00000116957, ENSG00000119812, ENSG00000120341, ENSG00000120709, ENSG00000124224, ENSG00000124593, ENSG00000132204, ENSG00000133808, ENSG00000137843, ENSG00000139323, ENSG00000141979, ENSG00000145391,
ENSG00000148362, ENSG00000149557, ENSG00000154874, ENSG00000158169, ENSG00000158747, ENSG00000159239, ENSG00000162840, ENSG00000163156, ENSG00000165121, ENSG00000166272, ENSG00000167807, ENSG00000168852, ENSG00000169093, ENSG00000170919, ENSG00000171714, ENSG00000175170, ENSG00000176222, ENSG00000176700, ENSG00000176912, ENSG00000177337, ENSG00000177822, ENSG00000180385, ENSG00000181222, ENSG00000182621, ENSG00000186152,
ENSG00000186184, ENSG00000188002, ENSG00000188185, ENSG00000188223, ENSG00000196096, ENSG00000196741, ENSG00000196826, ENSG00000197912, ENSG00000197943, ENSG00000198106, ENSG00000200304, ENSG00000203497, ENSG00000203706, ENSG00000203709, ENSG00000203761, ENSG00000204709, ENSG00000205464, ENSG00000205622, ENSG00000206828, ENSG00000211674, ENSG00000213159, ENSG00000213204, ENSG00000213888, ENSG00000213904, ENSG00000214106,
ENSG00000214145, ENSG00000214189, ENSG00000214264, ENSG00000214347, ENSG00000214439, ENSG00000214559, ENSG00000214826, ENSG00000214999, ENSG00000215067, ENSG00000215127, ENSG00000215790, ENSG00000215838, ENSG00000215878, ENSG00000215905, ENSG00000216378, ENSG00000217746, ENSG00000217801, ENSG00000217862, ENSG00000219491, ENSG00000219608, ENSG00000219993, ENSG00000220204, ENSG00000220412, ENSG00000220614, ENSG00000223475,
ENSG00000223508, ENSG00000223653, ENSG00000223725, ENSG00000223745, ENSG00000223768, ENSG00000223797, ENSG00000223813, ENSG00000223815, ENSG00000224032, ENSG00000224063, ENSG00000224078, ENSG00000224277, ENSG00000224311, ENSG00000224358, ENSG00000224467, ENSG00000224505, ENSG00000224616, ENSG00000224647, ENSG00000224680, ENSG00000225055, ENSG00000225118, ENSG00000225173, ENSG00000225205, ENSG00000225511, ENSG00000225727,
ENSG00000225760, ENSG00000225806, ENSG00000225850, ENSG00000225938, ENSG00000226212, ENSG00000226355, ENSG00000226478, ENSG00000226747, ENSG00000226803, ENSG00000226819, ENSG00000226853, ENSG00000226856, ENSG00000226942, ENSG00000226964, ENSG00000227036, ENSG00000227198, ENSG00000227495, ENSG00000227685, ENSG00000227702, ENSG00000228065, ENSG00000228144, ENSG00000228174, ENSG00000228175, ENSG00000228242, ENSG00000228265,
ENSG00000228274, ENSG00000228327, ENSG00000228350, ENSG00000228393, ENSG00000228432, ENSG00000228485, ENSG00000228624, ENSG00000228667, ENSG00000228737, ENSG00000228782, ENSG00000228791, ENSG00000228801, ENSG00000228835, ENSG00000228903, ENSG00000229122, ENSG00000229204, ENSG00000229291, ENSG00000229399, ENSG00000229435, ENSG00000229559, ENSG00000229582, ENSG00000229598, ENSG00000229612, ENSG00000229664, ENSG00000229666,
ENSG00000229723, ENSG00000229758, ENSG00000229782, ENSG00000229858, ENSG00000229927, ENSG00000229931, ENSG00000229999, ENSG00000230091, ENSG00000230098, ENSG00000230137, ENSG00000230183, ENSG00000230185, ENSG00000230216, ENSG00000230310, ENSG00000230337, ENSG00000230385, ENSG00000230641, ENSG00000230658, ENSG00000230681, ENSG00000230695, ENSG00000230821, ENSG00000230910, ENSG00000231170, ENSG00000231304, ENSG00000231529,
ENSG00000231566, ENSG00000231584, ENSG00000231643, ENSG00000231655, ENSG00000231802, ENSG00000231840, ENSG00000231856, ENSG00000231881, ENSG00000232046, ENSG00000232104, ENSG00000232298, ENSG00000232455, ENSG00000232480, ENSG00000232725, ENSG00000232793, ENSG00000232874, ENSG00000233073, ENSG00000233098, ENSG00000233099, ENSG00000233203, ENSG00000233246, ENSG00000233352, ENSG00000233480, ENSG00000233483, ENSG00000233492,
ENSG00000233547, ENSG00000233575, ENSG00000233639, ENSG00000233705, ENSG00000233766, ENSG00000233797, ENSG00000233825, ENSG00000233836, ENSG00000233850, ENSG00000233929, ENSG00000233937, ENSG00000234283, ENSG00000234350, ENSG00000234494, ENSG00000234509, ENSG00000234685, ENSG00000234784, ENSG00000234789, ENSG00000234928, ENSG00000235021, ENSG00000235042, ENSG00000235050, ENSG00000235052, ENSG00000235058, ENSG00000235354,
ENSG00000235361, ENSG00000235370, ENSG00000235494, ENSG00000235513, ENSG00000235647, ENSG00000235669, ENSG00000235681, ENSG00000235811, ENSG00000235911, ENSG00000235924, ENSG00000235944, ENSG00000235988, ENSG00000236021, ENSG00000236056, ENSG00000236153, ENSG00000236164, ENSG00000236208, ENSG00000236269, ENSG00000236307, ENSG00000236540, ENSG00000236617, ENSG00000236677, ENSG00000236894, ENSG00000236957, ENSG00000237004,
ENSG00000237054, ENSG00000237139, ENSG00000237249, ENSG00000237854, ENSG00000237879, ENSG00000237945, ENSG00000237947, ENSG00000237980, ENSG00000238045, ENSG00000238166, ENSG00000239332, ENSG00000239453, ENSG00000239523, ENSG00000239552, ENSG00000239569, ENSG00000239969, ENSG00000240429, ENSG00000242147, ENSG00000242242, ENSG00000242759, ENSG00000243024, ENSG00000243193, ENSG00000243479, ENSG00000243491, ENSG00000243501,
ENSG00000243766, ENSG00000244036, ENSG00000244167, ENSG00000244265, ENSG00000244619, ENSG00000244627, ENSG00000245156, ENSG00000245261, ENSG00000245281, ENSG00000245526, ENSG00000245552, ENSG00000245694, ENSG00000245750, ENSG00000245904, ENSG00000245958, ENSG00000246095, ENSG00000246250, ENSG00000246263, ENSG00000246334, ENSG00000246451, ENSG00000246560, ENSG00000246877, ENSG00000247049, ENSG00000247199, ENSG00000247317,
ENSG00000247699, ENSG00000247735, ENSG00000248101, ENSG00000248161, ENSG00000248222, ENSG00000248578, ENSG00000248626, ENSG00000248861, ENSG00000248884, ENSG00000248996, ENSG00000249069, ENSG00000249112, ENSG00000249240, ENSG00000249249, ENSG00000249293, ENSG00000249333, ENSG00000249494, ENSG00000249572, ENSG00000249590, ENSG00000249673, ENSG00000249967, ENSG00000250061, ENSG00000250339, ENSG00000250343, ENSG00000250344,
ENSG00000250508, ENSG00000250602, ENSG00000250603, ENSG00000250629, ENSG00000251427, ENSG00000251450, ENSG00000251508, ENSG00000251520, ENSG00000252139, ENSG00000252580, ENSG00000252850, ENSG00000253133, ENSG00000253257, ENSG00000253258, ENSG00000253290, ENSG00000253330, ENSG00000253395, ENSG00000253552, ENSG00000253582, ENSG00000253618, ENSG00000253669, ENSG00000253695, ENSG00000253720, ENSG00000253865, ENSG00000253917,
ENSG00000253981, ENSG00000254013, ENSG00000254333, ENSG00000254483, ENSG00000254536, ENSG00000254553, ENSG00000254699, ENSG00000254708, ENSG00000254732, ENSG00000254762, ENSG00000254779, ENSG00000254854, ENSG00000254860, ENSG00000254909, ENSG00000254929, ENSG00000255104, ENSG00000255115, ENSG00000255121, ENSG00000255139, ENSG00000255159, ENSG00000255236, ENSG00000255308, ENSG00000255326, ENSG00000255339, ENSG00000255427,
ENSG00000255507, ENSG00000255508, ENSG00000255517, ENSG00000255568, ENSG00000255663, ENSG00000255786, ENSG00000255835, ENSG00000255921, ENSG00000255966, ENSG00000255992, ENSG00000256030, ENSG00000256083, ENSG00000256155, ENSG00000256164, ENSG00000256206, ENSG00000256248, ENSG00000256283, ENSG00000256385, ENSG00000256500, ENSG00000256514, ENSG00000256632, ENSG00000256717, ENSG00000256742, ENSG00000256843, ENSG00000256861,
ENSG00000257065, ENSG00000257125, ENSG00000257155, ENSG00000257193, ENSG00000257327, ENSG00000257355, ENSG00000257379, ENSG00000257488, ENSG00000257489, ENSG00000257683, ENSG00000257725, ENSG00000257767, ENSG00000257800, ENSG00000257808, ENSG00000258072, ENSG00000258086, ENSG00000258101, ENSG00000258311, ENSG00000258325, ENSG00000258404, ENSG00000258457, ENSG00000258469, ENSG00000258568, ENSG00000258592, ENSG00000258626,
ENSG00000258636, ENSG00000258674, ENSG00000258728, ENSG00000258790, ENSG00000258881, ENSG00000258957, ENSG00000258982, ENSG00000258999, ENSG00000259013, ENSG00000259053, ENSG00000259059, ENSG00000259066, ENSG00000259080, ENSG00000259088, ENSG00000259132, ENSG00000259171, ENSG00000259319, ENSG00000259347, ENSG00000259363, ENSG00000259369, ENSG00000259380, ENSG00000259424, ENSG00000259433, ENSG00000259467, ENSG00000259498,
ENSG00000259595, ENSG00000259687, ENSG00000259784, ENSG00000259788, ENSG00000259827, ENSG00000260000, ENSG00000260007, ENSG00000260018, ENSG00000260123, ENSG00000260156, ENSG00000260157, ENSG00000260233, ENSG00000260282, ENSG00000260342, ENSG00000260352, ENSG00000260404, ENSG00000260483, ENSG00000260493, ENSG00000260498, ENSG00000260514, ENSG00000260519, ENSG00000260572, ENSG00000260641, ENSG00000260650, ENSG00000260657,
ENSG00000260735, ENSG00000260742, ENSG00000260774, ENSG00000260778, ENSG00000260806, ENSG00000260910, ENSG00000260923, ENSG00000260927, ENSG00000261029, ENSG00000261067, ENSG00000261147, ENSG00000261202, ENSG00000261281, ENSG00000261420, ENSG00000261423, ENSG00000261427, ENSG00000261442, ENSG00000261459, ENSG00000261471, ENSG00000261487, ENSG00000261514, ENSG00000261553, ENSG00000261635, ENSG00000261717, ENSG00000261884,
ENSG00000262001, ENSG00000262099, ENSG00000262481, ENSG00000262587, ENSG00000262660, ENSG00000262879, ENSG00000263020, ENSG00000263212, ENSG00000263369, ENSG00000263370, ENSG00000263620, ENSG00000263729, ENSG00000263809, ENSG00000263884, ENSG00000264187, ENSG00000264538, ENSG00000264545, ENSG00000264668, ENSG00000264689, ENSG00000264772, ENSG00000264970, ENSG00000265179, ENSG00000265316, ENSG00000265451, ENSG00000265916,
ENSG00000266013, ENSG00000266120, ENSG00000266364, ENSG00000266824, ENSG00000266865, ENSG00000266904, ENSG00000266929, ENSG00000267001, ENSG00000267099, ENSG00000267110, ENSG00000267140, ENSG00000267173, ENSG00000267179, ENSG00000267188, ENSG00000267191, ENSG00000267265, ENSG00000267280, ENSG00000267322, ENSG00000267325, ENSG00000267348, ENSG00000267360, ENSG00000267416, ENSG00000267475, ENSG00000267519, ENSG00000267530,
ENSG00000267581, ENSG00000267658, ENSG00000267685, ENSG00000267699, ENSG00000267733, ENSG00000267750, ENSG00000267751, ENSG00000267827, ENSG00000267905, ENSG00000267952, ENSG00000268034, ENSG00000268163, ENSG00000268173, ENSG00000268266, ENSG00000268279, ENSG00000268400, ENSG00000268643, ENSG00000268790, ENSG00000268858, ENSG00000268869, ENSG00000268870, ENSG00000268889, ENSG00000268997, ENSG00000269130, ENSG00000269139,
ENSG00000269145, ENSG00000269172, ENSG00000269181, ENSG00000269388, ENSG00000269514, ENSG00000269519, ENSG00000269590, ENSG00000269859, ENSG00000269921, ENSG00000269961, ENSG00000270024, ENSG00000270090, ENSG00000270136, ENSG00000270177, ENSG00000270273, ENSG00000270313, ENSG00000270316, ENSG00000270344, ENSG00000270504, ENSG00000270512, ENSG00000270562, ENSG00000270607, ENSG00000270761, ENSG00000270775, ENSG00000270808,
ENSG00000270876, ENSG00000270982, ENSG00000271040, ENSG00000271119, ENSG00000271200, ENSG00000271343, ENSG00000271380, ENSG00000271609, ENSG00000271616, ENSG00000271853, ENSG00000271855, ENSG00000271888, ENSG00000271949, ENSG00000272081, ENSG00000272086, ENSG00000272139, ENSG00000272145, ENSG00000272250, ENSG00000272269, ENSG00000272273, ENSG00000272438, ENSG00000272459, ENSG00000272524, ENSG00000272556, ENSG00000272617,
ENSG00000272645, ENSG00000272677, ENSG00000272679, ENSG00000272692, ENSG00000272721, ENSG00000272752, ENSG00000272822, ENSG00000272888, ENSG00000272916, ENSG00000272921, ENSG00000272931, ENSG00000272994, ENSG00000273004, ENSG00000273015, ENSG00000273025, ENSG00000273062, ENSG00000273129, ENSG00000273189, ENSG00000273249, ENSG00000273257, ENSG00000273269, ENSG00000273297, ENSG00000273299, ENSG00000273340, ENSG00000273345,
ENSG00000273432, ENSG00000273512, ENSG00000273537, ENSG00000273571, ENSG00000273596, ENSG00000273674, ENSG00000273677, ENSG00000273812, ENSG00000273870, ENSG00000273998, ENSG00000274086, ENSG00000274269, ENSG00000274430, ENSG00000274836, ENSG00000275011, ENSG00000275017, ENSG00000275038, ENSG00000275198, ENSG00000275613, ENSG00000275646, ENSG00000275674, ENSG00000276100, ENSG00000276189, ENSG00000276206, ENSG00000276528,
ENSG00000276538, ENSG00000276670, ENSG00000276784, ENSG00000276805, ENSG00000276991, ENSG00000277072, ENSG00000277108, ENSG00000277112, ENSG00000277142, ENSG00000277444, ENSG00000277460, ENSG00000277511, ENSG00000277602, ENSG00000277653, ENSG00000277994, ENSG00000278013, ENSG00000278050, ENSG00000278077, ENSG00000278144, ENSG00000278404, ENSG00000278694, ENSG00000278822, ENSG00000278951, ENSG00000278952, ENSG00000278962,
ENSG00000278963, ENSG00000278977, ENSG00000278982, ENSG00000278993, ENSG00000278995, ENSG00000278997, ENSG00000279009, ENSG00000279017, ENSG00000279036, ENSG00000279069, ENSG00000279086, ENSG00000279199, ENSG00000279204, ENSG00000279257, ENSG00000279337, ENSG00000279362, ENSG00000279372, ENSG00000279407, ENSG00000279422, ENSG00000279430, ENSG00000279601, ENSG00000279631, ENSG00000279653, ENSG00000279673, ENSG00000279686,
ENSG00000279691, ENSG00000279692, ENSG00000279708, ENSG00000279757, ENSG00000279767, ENSG00000279771, ENSG00000279799, ENSG00000279821, ENSG00000279901, ENSG00000279957, ENSG00000280122, ENSG00000280129, ENSG00000280138, ENSG00000280161, ENSG00000280177, ENSG00000280212, ENSG00000280219, ENSG00000280233, ENSG00000280252, ENSG00000280265, ENSG00000280284, ENSG00000280288, ENSG00000280311, ENSG00000280326, ENSG00000280335,
ENSG00000280344, ENSG00000280426, ENSG00000280429, ENSG00000280649, ENSG00000280778, ENSG00000280987, ENSG00000281010, ENSG00000281126, ENSG00000281227, ENSG00000281311, ENSG00000281348, ENSG00000281571, ENSG00000281641, ENSG00000282199, ENSG00000282206, ENSG00000282682, ENSG00000282836, ENSG00000282933, ENSG00000282996, ENSG00000283064, ENSG00000283142, ENSG00000283143, ENSG00000283147, ENSG00000283151, ENSG00000283256,
ENSG00000283257, ENSG00000283263, ENSG00000283411, ENSG00000283549, ENSG00000283590, ENSG00000283619, ENSG00000283635, ENTPD1, ENTPD1-AS1, ENTPD2, ENTPD3-AS1, ENTPD5, ENTPD6, ENTPD7, ENTREP3, EOLA1, EOLA1-DT, EOLA2, EOLA2-DT, EOMES, EP300, EP400P1, EPAS1, EPB41, EPB41L2,
EPB41L3, EPB41L5, EPC1, EPC2, EPG5, EPHA2, EPHA3, EPHA7, EPHB2, EPHB4, EPHX1, EPM2A-DT, EPN3, EPOR, EPRS1, EPS15-AS1, EPS8, EPS8L1, ERAL1, ERAP1, ERBB2, ERBB3, ERBB4, ERC1, ERC2,
ERCC1, ERCC3, ERCC5, ERCC6L2, ERCC6L2-AS1, ERF, ERGIC1, ERGIC2, ERI2, ERI3, ERICH5, ERLEC1, ERLIN2, ERMAP, ERN2, ERO1B, ERVH48-1, ERVK3-1, ESAM, ESD, ESM1, ESPN, ESR2, ESRP2, ESRRA,
ESRRB, ESYT1, ESYT2, ETAA1, ETNK1-DT, ETNK2, ETS2, ETV2, ETV3, ETV4, ETV5, ETV6, EVA1A, EVC, EVI2A, EVI5, EVI5L, EVL, EWSAT1, EWSR1, EXD1, EXD2, EXO1, EXOC1, EXOC2,
EXOC3L1, EXOC3L2, EXOC3L4, EXOC4, EXOC5, EXOC7, EXOSC3, EXOSC6, EXOSC7, EXOSC8, EXPH5, EXTL1, EXTL2, EYA1, EYA3, EYA4, EZH2, EZR, F11R, F12, F8, FAABTP, FAAP100, FAAP20, FAAP24,
FABP3, FABP5P3, FABP5P5, FABP6, FADS1, FADS2, FAHD1, FAIM, FAIM2, FALEC, FAM107B, FAM110A, FAM110C, FAM120C, FAM131C, FAM133B, FAM13A, FAM13C, FAM149A, FAM156A, FAM167A, FAM168A, FAM168B, FAM169A, FAM170B,
FAM174A-DT, FAM174B, FAM174C, FAM178B, FAM181B, FAM185A, FAM186A, FAM186B, FAM187A, FAM193A, FAM193B, FAM20B, FAM217B, FAM219B, FAM21EP, FAM220A, FAM222A, FAM227A, FAM227B, FAM228B, FAM229B, FAM234B, FAM239A, FAM3A, FAM3C,
FAM43A, FAM43B, FAM47E, FAM53B, FAM66C, FAM76B, FAM78B, FAM86B3P, FAM86C1P, FAM86DP, FAM86EP, FAM86FP, FAM86JP, FAM86KP, FAM89A, FAM89B, FAM90A1, FAN1, FANCA, FANCB, FANCD2, FANCE, FANCG, FANCI, FANCL,
FANK1, FANK1-AS1, FAR2, FARP1, FARS2, FASN, FASTK, FASTKD1, FASTKD5, FAT3, FAU, FAXDC2, FBLN1, FBLN5, FBN2, FBRS, FBXL12, FBXL14, FBXL19, FBXL19-AS1, FBXL20, FBXL3, FBXO11, FBXO15, FBXO17,
FBXO2, FBXO21, FBXO24, FBXO3, FBXO30, FBXO31, FBXO33, FBXO34, FBXO34-AS1, FBXO38, FBXO41, FBXO42, FBXO7, FBXW5, FBXW7, FCHO1, FCHO2, FCHSD2, FCMR, FCRLA, FCSK, FDFT1, FDX2, FDXR, FEM1A,
FEN1, FENDRR, FER, FER1L5, FER1L6-AS1, FEZF1, FFAR2, FGD4, FGD5, FGD5-AS1, FGF1, FGF11, FGF12-AS2, FGF13, FGF18, FGF19, FGF2, FGF5, FGF9, FGFR1, FGFR1OP2, FGFR4, FGGY, FGL2, FH,
FHAD1, FHIP1A, FHIP1B, FHIP2B, FHIT, FHOD1, FIBCD1, FIBP, FIG4, FIRRE, FIRRM, FIS1, FIZ1, FKBP10, FKBP14, FKBP1A, FKBP3, FKBP4, FKBP8, FKBP9, FKRP, FLAD1, FLCN, FLG-AS1, FLII,
FLJ13224, FLJ33534, FLJ46284, FLNC-AS1, FLOT1, FLOT2, FLRT3, FLT1, FLT3, FLT3LG, FLT4, FLYWCH1, FLYWCH2, FMC1-LUC7L2, FMN1, FMNL2, FMNL3, FMO1, FMR1, FN1, FNBP4, FNDC1, FNDC3A, FNDC3B, FNDC5,
FNIP2, FNTA, FNTB, FOS, FOSB, FOSL1, FOSL2, FOXA1, FOXA3, FOXD1, FOXD3, FOXD3-AS1, FOXF1, FOXJ1, FOXJ3, FOXL1, FOXL2, FOXL2NB, FOXN3, FOXN4, FOXP1, FOXP2, FOXP4, FOXP4-AS1, FOXRED2,
FPGS, FRAT1, FRAT2, FREM1, FRG1HP, FRMD4B, FRMD5, FRMD6, FRMD6-AS1, FRRS1, FRS3, FSAF1, FSD1, FSIP1, FSIP2, FSTL5, FTCDNL1, FTL, FTO, FTSJ3, FTX, FUBP1, FUBP3, FUNDC2, FURIN,
FUS, FUT1, FUT4, FUT8, FUT9, FUZ, FXN, FXR1, FXYD1, FXYD2, FXYD4, FXYD5, FXYD7, FYN, FYRD1, FYTTD1, FZD1, FZD2, FZD4, FZD4-DT, FZD7, FZD9, FZR1, G0S2, G2E3,
G3BP1, G6PC3, G6PD, GAB1, GABARAPL1, GABARAPL2, GABPB2, GAD1, GADD45A, GADD45B, GADD45GIP1, GALK2, GALM, GALNT10, GALNT11, GALNT12, GALNT13, GALNT14, GALNT3, GALNT6, GALNT7, GALNT8, GALNTL5, GALT, GAN,
GANC, GAP43, GAPDH, GARNL3, GARRE1, GARS1, GAS2, GAS2L1, GAS5, GAS6, GAS6-DT, GAS7, GATA4, GATA6, GATA6-AS1, GATAD1, GATAD2A, GATAD2B, GATC, GATM, GBA1, GBA1LP, GBA2, GCA, GCAT,
GCAWKR, GCC1, GCDH, GCH1, GCHFR, GCLC, GCNT2, GDAP2, GDE1, GDF5, GDF6, GDF9, GDI2, GDPD3, GDPGP1, GEMIN2, GEMIN4, GEMIN7, GEMIN8, GET3, GET4, GFAP, GFI1, GFI1B, GFM1,
GFM2, GFOD3P, GFPT2, GFRA1, GFUS, GFY, GGA1, GGA3, GGCT, GGH, GGN, GGPS1, GGT1, GHR, GHRHR, GHRLOS, GID4, GIN1, GINS1, GINS3, GIPC1, GIPC2, GIPR, GIT2, GJA1,
GJB3, GJD2, GK, GKAP1, GLA, GLB1, GLB1L, GLCCI1, GLDC, GLE1, GLG1, GLI1, GLI3, GLIPR1L1, GLIS2-AS1, GLMN, GLMP, GLRX3, GLRX5, GLT8D2, GLTC1, GLUD1P2, GLYATL1, GLYATL1-AS1, GLYR1,
GM2A, GMCL1, GMDS, GMEB2, GMFB, GMNN, GMPR, GMPR2, GNA11, GNA12, GNA13, GNAI2, GNAI3, GNAL, GNAO1, GNAO1-DT, GNAS, GNB1L, GNB2, GNG11, GNG3, GNG4, GNG5, GNG8, GNGT1,
GNL1, GNL2, GNPAT, GNPDA1, GNPTAB, GNS, GOLGA1, GOLGA2, GOLGA3, GOLIM4, GOLM2, GOLPH3, GOLT1A, GON4L, GOPC, GORAB-AS1, GORASP1, GORASP2, GOSR1, GPAM, GPANK1, GPAT4, GPATCH2, GPATCH2L, GPATCH4,
GPBP1L1, GPC1, GPC2, GPC6, GPD2, GPHN, GPKOW, GPM6A, GPNMB, GPR107, GPR108, GPR12, GPR137, GPR149, GPR155, GPR158-AS1, GPR160, GPR161, GPR173, GPR176, GPR176-DT, GPR19, GPR199P, GPR20, GPR4,
GPR62, GPR63, GPR65, GPRASP1, GPRC5A, GPRC5B, GPRC5C, GPRC5D-AS1, GPS2, GPT2, GPX8, GRAMD1B, GRAMD2B, GRAMD4, GRAP2, GRB10, GRB14, GREP1, GRHL1, GRHL3, GRHPR, GRIA3, GRIK3, GRIK5, GRIN2B,
GRIN2D, GRIN3B, GRIP1, GRIPAP1, GRK3-AS1, GRK4, GRK6, GRM8, GRPEL2, GRSF1, GRWD1, GSC, GSE1, GSEC, GSK3B, GSK3B-DT, GSN, GSPT1, GSPT2, GSTA4, GSTA9P, GSTCD, GSTM2, GSTO1, GSTO2,
GTF2A1, GTF2A1-AS1, GTF2B, GTF2F1, GTF2H3, GTF2IP12, GTF2IRD2, GTF3C2, GTF3C2-AS2, GTF3C3, GTF3C4, GTF3C5, GTPBP3, GTPBP4, GTSE1, GTSE1-DT, GTSF1L, GUK1, GULP1, GUSB, GVQW3, GYG1, GYPC, GYS1, H1-2,
H1-3, H2AC13, H2AC21, H2AZ1, H2BC13, H2BC18, H2BC5, H2BC6, H3-3A, H3-3B, H3C12, H3C6, H3P13, H4C11, H4C16, H4C8, HACD2, HACD3, HACL2, HAGH, HAGHL, HAND1, HAP1, HAPLN1, HAPSTR1,
HAR1B, HARBI1, HAS2, HAS2-AS1, HASPIN, HAUS1, HAUS4, HAUS8, HAVCR2, HAX1, HBA2, HBB, HBEGF, HBP1, HBS1L, HCAR1, HCFC1R1, HCFC2, HCG15, HCG25, HCG9, HCP5, HCRTR1, HDAC1, HDAC10,
HDAC2, HDAC3, HDAC4, HDAC4-AS1, HDAC5, HDAC6, HDAC7, HDAC8, HDDC2, HDDC3, HDGF, HDGFL2, HDGFL3, HDHD2, HDHD5-AS1, HDLBP, HEATR1, HEBP2, HECA, HECTD2, HECTD3, HECTD4, HECW1, HECW2, HELLS,
HEMK2, HERC2P2, HERC3, HERC4, HERPUD2, HERPUD2-AS1, HES4, HES6, HESX1, HEXB, HEXIM1, HEXIM2, HEY1, HEY2, HEY2-AS1, HGFAC, HGH1, HGSNAT, HHAT, HIBCH, HIC1, HID1, HIF1A, HIF1AN, HIGD1B,
HIGD2B, HILPDA, HINT2, HINT3, HIPK1, HIPK1-AS1, HIPK3, HIRA, HIVEP1, HIVEP3, HK1, HLA-A, HLA-DMA, HLA-DMB, HLA-DQA1, HLA-DQB1, HLA-F-AS1, HLA-L, HLA-Z, HLCS, HLCS-AS1, HM13, HMBS, HMG20A, HMGA1,
HMGA2-AS1, HMGCL, HMGCLL1, HMGCR, HMGN1, HMGN1P32, HMGN2, HMGN5, HMGXB3, HMOX2, HMX1, HMX3, HNF1B, HNMT, HNRNPA2B1, HNRNPAB, HNRNPD, HNRNPDL, HNRNPH1, HNRNPH2, HNRNPH3, HNRNPL, HNRNPLL, HNRNPR, HNRNPU,
HNRNPUL1, HNRNPUL2, HNRNPUL2-BSCL2, HOATZ, HOGA1, HOMER2, HOOK2, HOOK3, HOTAIRM1, HOXA10, HOXA3, HOXA5, HOXA7, HOXA9, HOXB-AS1, HOXB-AS4, HOXB13, HOXB2, HOXB3, HOXB4, HOXB5, HOXB6, HOXB8, HOXB9, HOXC-AS1,
HOXC4, HOXC5, HOXC6, HOXC9, HOXD11, HOXD3, HP1BP3, HPCA, HPN, HPRT1, HRAS, HRC, HRCT1, HRH1, HRH2, HRK, HS1BP3, HSCB, HSD11B1-AS1, HSD11B1L, HSD17B1-AS1, HSD17B11, HSD17B14, HSD17B4, HSDL2,
HSP90AA1, HSP90AB1, HSP90B1, HSPA1A, HSPA1B, HSPA4, HSPA4L, HSPA8, HSPA8P3, HSPA9, HSPB2, HSPB6, HSPBAP1, HSPBP1, HSPD1, HSPE1, HSPE1-MOB4, HSPG2, HTATIP2, HTD2, HTR1B, HTR3A, HTR3B, HTRA2, HUNK,
HUS1, HUWE1, HVCN1, HYAL2, HYDIN, HYOU1, IBA57, IBA57-DT, IBTK, ICAM4-AS1, ICAM5, ICE2, ICMT, ICMT-DT, ID1, ID2, ID4, IDH1, IDH1-AS1, IDI1, IDNK, IER2, IER3, IFFO1, IFI30,
IFI6, IFIH1, IFITM2, IFITM3, IFNAR1, IFRD1, IFT122, IFT172, IFT25, IFT27, IFT38, IFT46, IFT52, IFT70B, IFT74-AS1, IFT80, IFTAP, IGF1R, IGF2, IGF2-AS, IGF2BP2, IGFALS, IGFL4, IGFLR1, IGFN1
